# NF-kappaB p50/p65 complex

Organism: Gallus gallus
Source: Gene Ontology annotations
Aspect: cellular component
Evidence codes: IBA biological aspect of ancestor; IEA electronic annotation

A heterodimer of NF-kappa B p50 and p65 subunits.

Genes annotated directly (3):
- A0A8V0X7S8: part of, IBA
- NFKB1 (nuclear factor kappa B subunit 1): part of, IBA; IEA
- RELA (RELA proto-oncogene, NF-kB subunit): part of, IBA

Identifier: GO:0035525
Synonyms: NF-kappa B1/p65 complex; NF-kappa B1/RelA complex; NF-kappa p50/RelA complex
Parent terms: is a NF-kappaB complex
